Gene group: Nucleosome remodeling deacetylase complex (NURD)
Species: Drosophila melanogaster
Database: FlyBase gene groups
Identifier: FBgg0000275
Parent terms: subgroup of Chromatin remodeling complexes (atp-dependent) (REMOD-C); subgroup of Chromatin modifying complexes (CHR-MOD-C); subgroup of Trithorax group complexes (TRXG-C)

Members (8):
Caf1-55 CDK2AP1 HDAC1 MBD-like MEP-1 Mi-2 MTA1-like simj
